Set: Photosensitive trichothiodystrophy
Species: Homo sapiens
Database: Enrichr library Jensen DISEASES
Set type: genes associated with a disease
Resource: http://diseases.jensenlab.org/

Genes (23):
- BRIP1 (BRCA1 interacting DNA helicase 1)
- CCNH (cyclin H)
- CDK7 (cyclin dependent kinase 7)
- DDX11 (DEAD/H-box helicase 11)
- ERCC2 (ERCC excision repair 2, TFIIH core complex helicase subunit)
- ERCC3 (ERCC excision repair 3, TFIIH core complex helicase subunit)
- ERCC4 (ERCC excision repair 4, endonuclease catalytic subunit)
- ERCC5 (ERCC excision repair 5, endonuclease)
- ERCC6 (ERCC excision repair 6, chromatin remodeling factor)
- GTF2E1 (general transcription factor IIE subunit 1)
- GTF2E2 (general transcription factor IIE subunit 2)
- GTF2H1 (general transcription factor IIH subunit 1)
- GTF2H4 (general transcription factor IIH subunit 4)
- GTF2H5 (general transcription factor IIH subunit 5)
- KRT74 (keratin 74)
- MPLKIP (M-phase specific PLK1 interacting protein)
- PINC
- POLR2I (RNA polymerase II subunit I)
- RAD23B (RAD23 nucleotide excision repair protein B)
- RNF113A (ring finger protein 113A)
- RNF2 (ring finger protein 2)
- WRN (WRN RecQ like helicase)
- XPA (XPA, DNA damage recognition and repair factor)
